# PMC8448747-41467 2021 25829 MOESM7 ESM.xlsx-Fig 5a-Transcription Factor Binding Sites Within 1000 Bp Of DBX1 TSS DBX1

Organism: Homo sapiens
Source: Enrichr library Rummagene transcription factors
Set type: gene sets mined from supplementary tables of open-access papers
Resource: https://rummagene.com/

Genes (357):
ALX1 ALX3 ALX4 ARID3A ARID3B ARID5A ARX ASCL2 ATF1 ATF3 ATF4 ATOH1 BARHL1 BARHL2 BARX1 BHLHA15 BORCS8-MEF2B BSX CDX1 CDX2 CEBPA CEBPB CEBPD CEBPE CEBPG
CREB1 CREB3L2 CREB5 CREM CRX CUX1 CUX2 DBP DLX1 DLX2 DLX3 DLX4 DLX6 DMBX1 E2F1 E2F4 E2F6 EGR1 EGR2 ELF1 ELF5 ELK1 ELK3 ELK4 EMX1
EMX2 EN1 EN2 EOMES ERF ERG ESRRB ESRRG ESX1 ETS1 ETV1 ETV2 ETV3 ETV4 ETV5 ETV6 EVX1 EVX2 FEV FIGLA FLI1 FOS FOSL1 FOSL2 FOXA1
FOXA2 FOXB1 FOXC1 FOXC2 FOXD1 FOXD2 FOXD3 FOXF2 FOXG1 FOXH1 FOXI1 FOXJ2 FOXJ3 FOXK1 FOXL1 FOXO1 FOXO3 FOXO4 FOXO6 FOXP1 FOXP2 FOXP3 FOXQ1 GABPA GATA1
GATA2 GATA3 GATA4 GATA5 GBX1 GBX2 GCM1 GCM2 GFI1 GFI1B GLIS2 GMEB1 GRHL1 GSC GSC2 GSX1 GSX2 HES1 HESX1 HEY1 HEY2 HIC1 HIC2 HINFP HLF
HLTF HMBOX1 HMX1 HMX2 HMX3 HNF1A HNF1B HNF4G HOXA10 HOXA11 HOXA13 HOXA2 HOXA5 HOXA9 HOXB13 HOXB2 HOXB3 HOXB5 HOXC10 HOXC11 HOXC12 HOXC13 HOXC9 HOXD11 HOXD12
HOXD13 HOXD3 HOXD8 HOXD9 HSF1 HSF2 HSF4 ID4 INSM1 ISL2 ISX JDP2 JUN JUNB JUND KLF1 KLF12 KLF14 KLF16 KLF4 KLF5 LBX1 LBX2 LHX2 LHX3
LHX4 LHX6 LHX8 LHX9 LIN54 LMX1A LMX1B MAFB MAFK MEF2A MEF2B MEF2C MEF2D MEIS1 MEIS2 MEIS3 MEIS3P1 MEIS3P2 MEOX1 MEOX2 MGA MITF MIXL1 MNX1 MSX1
MSX2 MTF1 MYB MYOD1 MYOG MZF1 NEUROD2 NEUROG1 NEUROG2 NFAT5 NFATC1 NFATC2 NFATC3 NFE2 NFIA NFIC NFIX NFYA NFYB NHLH1 NKX2-3 NKX2-5 NKX2-8 NKX3-1 NKX3-2
NKX6-1 NKX6-2 NOBOX NOTO NPAS2 NR2C2 NR2E1 NR2E3 NR2F1 NR4A2 NR5A2 NRF1 NRL OLIG1 OLIG3 ONECUT1 ONECUT2 ONECUT3 OTX1 OTX2 PAX2 PAX3 PAX4 PAX7 PBX1
PDX1 PHOX2A PHOX2B PITX1 PITX3 PKNOX1 PKNOX2 PLAG1 POU2F1 POU2F2 POU3F1 POU3F4 POU4F1 POU4F2 POU4F3 POU5F1 POU5F1B POU6F1 POU6F2 PRDM1 PROP1 PROX1 PRRX1 PRRX2 RAX
REL RELA RFX1 RFX4 RHOXF1 RORA RREB1 RUNX1 RUNX2 RUNX3 SHOX2 SMAD3 SNAI2 SOX10 SOX17 SOX2 SOX3 SOX5 SOX6 SOX9 SP1 SP2 SP3 SP8 SPDEF
SPI1 SPIB SPIC SPZ1 SREBF1 SRY STAT1 STAT3 STAT4 STAT6 TBP TBR1 TBX1 TBX15 TBX2 TBX20 TBX21 TBX4 TBX5 TBXT TCF12 TCF3 TCF4 TCF7L2 TCFL5
TEAD1 TEAD3 TEAD4 TEF TFAP2A TFAP2B TFAP2C TFCP2 TFE3 TFEC TGIF1 TGIF2 THAP1 TWIST2 UNCX USF1 VAX1 VAX2 VSX1 VSX2 YY1 ZBTB18 ZBTB33 ZEB1 ZFX
ZIC1 ZIC3 ZIC4 ZNF143 ZNF263 ZNF354C ZNF740

Study: PMC8448747
